# nervous

Organism: Mus musculus
Source: Mouse Genome Informatics, Mammalian Phenotype annotations of single-gene genotypes

increased, skittish, behavior induced by stimulation such as handling, touching or noise

Genes whose perturbation gives this phenotype (7):
- Cers6 (ceramide synthase 6): Cers6<tm1.1Kwi>/Cers6<tm1.1Kwi> PMID:23760501
- Fscn1 (fascin actin-bundling protein 1): Fscn1<Gt(OST124903)Lex>/Fscn1<Gt(OST124903)Lex> PMID:19343791
- Ggt1 (gamma-glutamyltransferase 1): Ggt1<enu1>/Ggt1<enu1> PMID:9139708
- hy1 (hydrocephalus 1): hy1/hy1
- Mrpl3 (mitochondrial ribosomal protein L3): Mrpl3<dcr>/Mrpl3<dcr> PMID:21217823
- nur1: nur1/nur1 PMID:12955145
- Oca2 (oculocutaneous albinism II): Oca2<p-6H>/Oca2<p-6H> PMID:5565073; Oca2<p-103G>/Oca2<p-103G>; Oca2<p-25H>/Oca2<p-25H> PMID:5565073

Identifier: MP:0008912
Synonyms: easily agitated; skittish
Parent terms: is a induced hyperactivity
